GO term: basal dendrite arborization
Species: Mus musculus
Database: Gene Ontology annotations
Description: The process in which the anatomical structures of a dendritic tree are generated on the basal neuron side and organized into dendritic branches.
Identifier: GO:0150020
Parent terms: is a dendrite arborization; is a basal dendrite morphogenesis
Aspect: biological process
Evidence codes: IDA direct assay; IEA electronic annotation; IGI genetic interaction; ISO sequence orthology

Genes annotated directly (3):
- Nrp1 (neuropilin 1): involved in, IGI with Sema3a (occurs in cerebral cortex neuron; occurs in cortical layer V) PMID:22683681
- Sema3a (sema domain, immunoglobulin domain (Ig), short basic domain, secreted, (semaphorin) 3A): involved in, IGI with Nrp1 (occurs in cerebral cortex neuron; occurs in cortical layer V) PMID:22683681
- Taok2 (TAO kinase 2): involved in, IDA (occurs in pyramidal neuron; results in morphogenesis of dendritic branch; results in development of dendritic tree; occurs in cortical layer V) PMID:22683681; ISO; IEA
